1,5-anhydro-D-fructose reductase activity
Rattus norvegicus, Gene Ontology annotations

Catalysis of the reaction: 1,5-anhydro-D-glucitol + NADP+ = 1,5-anhydro-D-fructose + H+ + NADPH.

Identifier: GO:0050571
Parent terms: is a oxidoreductase activity, acting on the CH-OH group of donors, NAD or NADP as acceptor
Aspect: molecular function
Evidence codes: IEA electronic annotation; ISO sequence orthology; ISS sequence or structural similarity

Genes annotated directly (1):
- Akr1e2 (aldo-keto reductase family 1, member E2): enables, IEA; ISS; ISO
